regulation of neuron maturation (GO:0014041)
Rattus norvegicus, miEAA, GO Annotations indirect mature

microRNAs (1):
rno-miR-124-3p
